# Pyrimidine iModulon

Organism: Escherichia coli K-12 MG1655
Source: iModulonDB, dataset modulome
Method: independent component analysis of an RNA expression compendium
Expression variance explained: 1.62%

Member genes:
- carA (b0032): carbamoyl phosphate synthetase subunit alpha [Nucleotide transport and metabolism]
- carB (b0033): carbamoyl phosphate synthetase subunit beta [Nucleotide transport and metabolism]
- caiF (b0034): DNA-binding transcriptional activator CaiF [Transcription]
- codB (b0336): cytosine transporter [Nucleotide transport and metabolism]
- codA (b0337): cytosine/isoguanine deaminase [Nucleotide transport and metabolism]
- pyrD (b0945): dihydroorotate dehydrogenase, type 2 [Nucleotide transport and metabolism]
- pyrC (b1062): dihydroorotase [Nucleotide transport and metabolism]
- uraA (b2497): hypothetical protein [Nucleotide transport and metabolism]
- upp (b2498): uracil phosphoribosyltransferase [Nucleotide transport and metabolism]
- ridA (b4243): enamine/imine deaminase, redox regulated chaperone [Translation, ribosomal structure and biogenesis]
- pyrI (b4244): aspartate carbamoyltransferase, PyrI subunit [Nucleotide transport and metabolism]
- pyrB (b4245): aspartate carbamoyltransferase catalytic subunit [Nucleotide transport and metabolism]
- pyrL (b4246): pyrBI operon leader peptide [Nucleotide transport and metabolism]

Regulator: PurR/UTP
Function: Pyrimidine transport and biosynthesis
Category: Nucleotide Metabolism
Overlap with the known regulon: precision 69%, recall 25%
